Gene set: negative regulation of cellular amide metabolic process (GO:0034249)
Species: Drosophila melanogaster
Database: FlyEnrichr library GO Biological Process 2018
Set type: genes annotated to a Gene Ontology biological process

Genes (44):
- 312
- AGO1 (Argonaute-1)
- bam (bag of marbles)
- bcd (bicoid)
- bgcn (benign gonial cell neoplasm)
- bin3 (bicoid-interacting protein 3)
- brat (brain tumor)
- bru1 (bruno 1)
- bru2 (bruno 2)
- bru3 (bruno 3)
- CG13928 (uncharacterized protein)
- CG15262 (uncharacterized protein)
- cup (cup)
- eIF4E6 (eukaryotic translation initiation factor 4E6)
- eIF4EHP (eukaryotic translation initiation factor 4E homologous protein)
- Fmr1 (Fragile X messenger ribonucleoprotein 1)
- fs(1)K10 (female sterile (1) K10)
- kra (krasavietz)
- mRpL13 (mitochondrial ribosomal protein L13)
- msi (musashi)
- nanos (nanos)
- Not1 (Not1)
- Not10 (CCR4-NOT transcription complex subunit 10)
- Not11 (CCR4-NOT transcription complex subunit 11)
- Not3 (CCR4-NOT transcription complex subunit 3)
- orb2 (orb2)
- ORMDL (Orosomucoid 1-like)
- Paip2 (polyA-binding protein interacting protein 2)
- Pop2 (Pop2)
- Pos (Poseidon)
- pum (pumilio)
- Rbfox1 (RNA-binding Fox protein 1)
- Rcd-1 (Required for cell differentiation 1)
- Rcd-1r (Rcd-1 related)
- Rga (Regena)
- RpL13A (Ribosomal protein L13A)
- smg (smaug)
- Spn42Da (Serpin 42Da)
- sqd (squid)
- Sxl (Sex lethal)
- tra (transformer)
- tut (tumorous testis)
- twin (twin)
- Unr (Upstream of N-ras)
